# Ttll1

Organism: Mus musculus
Source: miEAA, miRTarBase mature

microRNAs (11):
mmu-miR-546 mmu-miR-804 mmu-miR-329-3p mmu-miR-3102-5p mmu-miR-1839-5p mmu-miR-31-5p mmu-miR-5123 mmu-miR-362-3p mmu-miR-298-5p mmu-miR-3082-3p mmu-miR-709
